Transcription factor: RLF (RLF zinc finger)
Species: Homo sapiens
Database: ChEA3 tissue library, osteoblast
Content: genes co-expressed with the factor in samples of this tissue

Co-expressed genes (300):
ZNF292, REST, RSBN1, CEP350, KDM4C, FRYL, RO60, RLIM, HAPSTR1, ZNF148, BLTP3B, ATL3, UBE3A, KDM5A, VCPIP1, RAPGEF6, DENND4C, ARFGEF1, SLC39A9, ZNF654, BRWD1, GAPVD1, PAFAH1B2, ARID2, ZSCAN20,
RP11-792A8.3, CEP85L, SBNO1, CRYBG3, MYO9A, CSNK1A1, CHMP1B2P, ERCC6L2, LCOR, BIRC6, ZXDB, ZBTB41, CCNT1, INO80D, SCAMP1, ZMYM2, NBAS, DENND1B, ZDHHC20, RICTOR, TAOK1, AKAP9, CHD9, LIFR, RUFY2,
ANKRD12, TRPS1, RP11-274J7.3, ATP7A, TRIP12, ADAMTS6, PIAS2, FBXO28, FRS2, LRIG2, TNKS, ZNF407, MIB1, MED13, IFT70A, RC3H1, RNMT, SATB2, ZMYM4, TENT2, YEATS2, HEATR5B, FBXO21, ALMS1, LRP2BP,
CAND1, ANKRD36B, GCSAML, RP11-274B21.1, UBR5, KMT2C, TAS2R20, ASB7, DHX32, ANKRD36, NRXN2, TET2, SOCS6, KDM7A, GPATCH2L, CASK, PSMD10P1, BNIP3P42, RNF169, APPL1, DMXL1, USP9X, IPMK, SMAD5, TBC1D23,
USP34, LINS1, NRIP1, FOXP1, MORC3, CLDN20, ZBTB1, TRIO, SLC30A7, ZDBF2, SP3, PPP6R3, RPS20P20, CRPPA, MKLN1, SLC4A7, PPP3CA, HECTD1, WASHC4, SLC41A2, MAP3K2, MGA, TMED7, BLID, KDM5B,
MTMR7, CSNK1G3, ZBED6, ZNF587B, RAP2A, CCSAP, MSL2, UHRF2P1, LTN1, ZNF451, LRBA, RIMKLBP2, ZNF484, SYNE1, CACUL1, DDHD1, ZNF782, ZMYM1, ATG2B, GDAP2, PTAR1, TRIM33, CTD-2375G15.1, TMED8, DMXL2,
MLH3, ZNF644, TOPORS, COP1, CEP295, AC016549.1, KLHL11, PTEN, PTPN14, ZC3H11A, ZNF805, RP11-157K17.5, ANKRD36C, CHIC1, CEP192, SPATA31G1, DENND4A, RP11-1264N5.1, RP11-317B17.4, CHD1, RANBP2, JMJD1C, RALGAPA1P1, DDX6, NUFIP2,
SRMP2, OSMR, LMTK2, UBE4A, INTS6, TBCAP2, HNRNPRP1, TDRD3, BMS1P2, PCNX1, ZNF14, BRAF, RP1-168P16.3, AP004289.2, IQGAP1, TENT5A, CTD-2342N23.2, ASAH2B, DPYSL2, DNAJC13, RP11-1029M24.4, ARRDC3, RP11-484L7.2, ZNF221, RP11-108A14.2,
ZXDA, EGLN1, BAG5, RBM15, BLTP1, FAT1, SETX, ASH1L, POU2F1, TMX2P1, TAS2R31, AC000367.1, ECPAS, ATP5PBP1, DDX18P1, STT3B, PCDHGB9P, BACH1, LEMD3, OR7E13P, ZNF845, SNX13, RIF1, ZYG11B, SNX25,
RP11-82O19.2, SCYL3, TMTC3, ZNF813, BNIP2, INSR, TECRL, TAS2R19, CCDC7, ZFP30, RP11-54P19.1, RP11-454F8.2, TCP11L1, LIN7C, USP24, MICU3, BNIP3L, SENP5, RGPD8, PSD3, LNPK, RP11-311B14.1, AC005189.6, RAB3GAP2, RPL18P10,
SPICE1, TMEM161B, S100PBP, ANGEL2, AC159540.14, ASCC3, RP11-174F8.1, ZNF652, RTL1, SMG1P3, ZNF236, ARHGAP12, GGNBP1, RP11-680L20.1, ZBTB43, ATMIN, MFSD8, KMT2A, NOTCH2, COX6CP14, HIPK3, RPL36AP48, TLK2, WDFY3, LINGO3,
BRD10, TOGARAM1, CFL1P1, FAM204CP, ZNF800, TTC21B, CSNK1G1, PDK1, AC092881.1, ZNF264, VNN3P, HLA-DPB2, OR7E2P, RP11-329J18.4, ERBIN, RPL36AP41, NDUFA9P1, TTC34, POU5F1P5, CASD1, FBXL4, RP11-568G11.4, LCA5, MRPL37P1, SAMD8
